# Metastatic renal carcinoma

Organism: Homo sapiens
Source: DisGeNET, all sources
Class: Neoplastic Process

Score below 0.1, mostly text-mined (8):
GPC3, KDR, MET, PTK2, PXN, TIMP1, CXCR4, MIR19A

UMLS: C0919989
